Organism: Nakaseomyces glabratus CBS 138
Source: Gene Ontology annotations
Aspect: biological process
Evidence codes: IEA electronic annotation

Genes annotated directly: acts upstream of or within, IEA (5):
CAGL0J11638g CAGL0I08899g CAGL0H06281g CAGL0F01397g PPH21

GO term: meiotic centromeric cohesion protection in anaphase I
The process in which the association between sister chromatids of a replicated chromosome centromeric region is maintained during homologous chromosome segregation at meiotic anaphase I after cohesin is cleaved by separase along the arm regions.
Identifier: GO:1990813
Synonyms: anaphase cohesion protection; protection of centromeric cohesion during meiotic anaphase I
Parent terms: is a maintenance of meiotic sister chromatid cohesion, centromeric; is a meiotic cell cycle process; part of homologous chromosome segregation
